Gene list: TG(20:4(8Z,11Z,14Z,17Z)/20:4(5Z,8Z,11Z,14Z)/22:6(4Z,7Z,10Z,13Z,16Z,19Z))
Species: Homo sapiens
Database: Harmonizome dataset HMDB Metabolites of Enzymes
Link: http://www.hmdb.ca/metabolites/HMDB55634
Set type: metabolite
Association: protein-metabolite associations by manual literature curation
Measurement: association by literature curation

Genes (34):
APOA1, APOA4, APOA5, APOB, APOC3, APOE, CD36, CEL, CES1, CETP, CPT1A, CPT1B, CPT2, DGAT1, DGAT2, LIPA, LIPC, LIPE, LIPF, LIPG, LPL, MGLL, MOGAT1, MOGAT2, MOGAT3,
MTTP, P4HB, PLB1, PNLIP, PNLIPRP1, PNLIPRP2, PNPLA3, PNPLA4, SLC27A1
